Organism: Homo sapiens
Source: DisGeNET, all sources
Class: Disease or Syndrome

Score 0.3 or more (6):
- LIPC (lipase C, hepatic type)
- PON1 (paraoxonase 1)
- CETP (cholesteryl ester transfer protein)
- APOC3 (apolipoprotein C3)
- APOE (apolipoprotein E)
- PPARA (peroxisome proliferator activated receptor alpha)

Score 0.1 to 0.3 (27):
ALB LPL LCAT ABCA1 APOBEC1 SERPINC1 CRP CYP2E1 F7 GFPT1 HSD11B1 LEP MTTP NOS3 SERPINF2 SDC1 SHC1 SMARCD1 TGFB1 VCAM1 RGN KL ADIPOQ ABCG5 SLC27A1
GPIHBP1 LPA

Score below 0.1, mostly text-mined (16):
APOA1, APOB, APOA5, APOC2, ASS1, HMGCR, LDLR, MTHFR, SHH, VSNL1, CNBP, MANF, CHDH, CREB3L3, PCSK9, HLP

Disease: Hyperlipoproteinemias
UMLS: C0020476
